P450-containing electron transport chain
Bos taurus, Gene Ontology annotations

A electron transport chain in which one or more electron carriers operate to transfer electrons from donors to a cytochrome P450 protein or domain. Electron carriers operating in this chain include FAD-containing flavoproteins or domains, FMN domains, ferredoxins and cytochrome b5. The reduced cytochrome P450 functions as the terminal oxidase and participates in a wide range of biochemical pathways.

Identifier: GO:0140647
Parent terms: is a electron transport chain
Aspect: biological process
Evidence codes: IEA electronic annotation

Genes annotated directly (2):
- FDX1 (ferredoxin 1): involved in, IEA
- FDX2 (ferredoxin 2): involved in, IEA
